HMGB3 human tf ARCHS4 coexpression
Homo sapiens, Enrichr library ARCHS4 TFs Coexp

Set type: genes whose expression correlates most with the named gene across public RNA-seq samples
Resource: http://amp.pharm.mssm.edu/archs4

Genes (299):
AASS, ABHD12B, ADGRF5P1, ADH5, AKIRIN1, ALDH7A1, ANKRD18CP, APELA, APEX1, ASPM, AURKA, AURKB, BANF1, BCCIP, BEND3, BEX3, BICRAL, BIRC5, BUB1, BUB1B, BUB3, C13orf42, CAVIN4, CBX2, CBX5,
CCNA2, CCNB1, CCNB2, CCT2, CDC123, CDC20, CDC25A, CDC25C, CDC6, CDCA2, CDCA3, CDK1, CDKN3, CEBPZ, CECR2, CELF1, CENPE, CENPF, CENPN, CENPU, CES4A, CHAF1A, CHEK1, CHEK2, CIP2A,
CKAP2L, CKAP5, CKS1B, CKS2, CLDN6, CLSPN, CNMD, CRIPTO, CRKL, CSE1L, CSNK2A1, CTPS2, CYB5D1, CYP2S1, DEPDC1, DEPDC1B, DHFR, DLGAP5, DNMT3B, DPPA4, DSCAM, ECT2, ENY2, EPHA1, ERCC6L,
EXOSC8, FNBP1L, FZD7, G3BP1, GGCT, GINS1, GINS2, GMNN, GTSE1, GULP1, H2AZ1, HAUS1, HDAC2, HELLS, HHLA1, HIGD1AP17, HJURP, HMGB1, HMGB2, HMGN1, HMMR, HNRNPA1, HNRNPA2B1, HNRNPAB, HNRNPC,
HNRNPD, HNRNPM, HNRNPR, HS2ST1, HSP90AB1, HSPD1, HSPE1, HUNK, IDH1, IGF2BP1, IGF2BP3, ILF2, JADE1, JARID2, JPT2, KCNRG, KIF11, KIF14, KIF15, KIF20A, KIF20B, KIF23, KIF4A, KLHL23, KNOP1,
KNSTRN, KPNA2, L1TD1, LDHB, LIN28A, LOC102724560, LRRN1, LSM3, LSM5, LYG2, MAD2L1, MAD2L2, MCM10, MCM4, MELK, MIS18A, MMP16, MND1, MSH2, MSH6, MTA3, MYEF2, MYH10, NANOG, NASP,
NCAPG, NCAPH, NDC80, NDUFS5, NIFK, NKX1-2, NLGN4X, NME1, NONO, NPM1, NR6A1, NUCKS1, NUCLEOLIN, NUDT15, NUF2, NUSAP1, NXPH2, NYNRIN, OIP5, ORC1, PAICS, PAK1IP1, PARP1, PARPBP, PCLAF,
PHC1, PHGDH, PIMREG, PLK1, PODXL, POLR3G, POU5F1, PPAT, PPIL1, PPP2R5E, PRDM14, PRDX1, PRPF40A, PSAT1, PSIP1, PSMA2, PSMA3, PSMA4, PSMB2, PSMB5, PSMD14, PSMD7, PSRC1, PTMA, PTTG1,
PWWP2A, RAD51AP1, RAN, RBPMS2, RCC2, RCOR2, RFC3, RFC4, RNASEH2A, RP11-240B13.2, RP11-312B8.2, RP11-432B6.1, RPL39L, RRM1, RRP1B, SAE1, SALL1, SALL2, SALL4, SEMA6A, SEPHS1, SERBP1, SET, SFRP2, SGO1,
SGO2, SINHCAF, SKA3, SLC16A1, SLC39A10, SLC68A2P, SLC6A1, SLC7A3, SMARCC1, SMC3, SNRPA1, SNRPC, SNRPD1, SNRPD2, SNRPD3, SNRPE, SNRPF, SNRPG, SP4, SPDL1, SRP9, SRSF1, SRSF10, SSB, SSBP1,
ST6GAL1, SUMO1, SUMO2, SUPT16H, SYNCRIP, SYNDIG1, TAF1B, TARS1, TCF7L1, TEAD2, TENT5B, TERF1, TET1, TIMCC, TIMELESS, TMEM97, TMPO, TNPO1P2, TNPO1P3, TPX2, TRIM24, TRIM71, TTC3P1, TTK, TUBA1B,
TUBB, TUSC3, TXNDC17, UBE2C, UBE2T, UGP2, UNG, USP44, UVRAG, VASH2, VRK1, VRTN, WDHD1, XRCC5, XRCC6, ZDHHC8BP, ZFP42, ZIC2, ZIC3, ZIC5, ZNF19, ZNF738, ZSCAN10, ZWINT
